# ADEL

Organism: Caenorhabditis elegans
Source: Alliance of Genome Resources curated wild-type expression

Anterior deirid, sensory neuron, dopaminergic

Genes expressed here (61):
- asic-1 (Degenerin-like protein asic-1): (Nematoda Life Stage, in situ reporter) PMID:19037257; (Nematoda Life Stage, in situ reporter) PMID:36200489
- atat-2 (Alpha-tubulin N-acetyltransferase 2): (Nematoda Life Stage, in situ reporter) PMID:21068373
- bas-1 (Aromatic-L-amino-acid decarboxylase): (Nematoda Life Stage, in situ reporter) PMID:33378642; (Nematoda Life Stage, in situ reporter) PMID:15287963
- cam-1 (Tyrosine-protein kinase receptor cam-1): (Nematoda Life Stage, in situ reporter) PMID:10556063
- cat-1 (Major facilitator superfamily (MFS) profile domain-containing protein): (Nematoda Life Stage, immunohistochemistry) PMID:9870940
- cat-2 (Biopterin-dependent aromatic amino acid hydroxylase family profile domain-containing protein;Tyrosine 3-monooxygenase): (Nematoda Life Stage, in situ reporter) PMID:10572056; (Nematoda Life Stage, in situ reporter) PMID:12887685
- ceh-100 (Homeobox domain-containing protein): (L4 larva Ce, expression assay) PMID:32814896
- ceh-20 (Homeobox protein ceh-20): (L4 larva Ce, expression assay) PMID:32814896; (Nematoda Life Stage, in situ reporter) PMID:23788625
- ceh-21 (Homeobox protein ceh-21): (L4 larva Ce, in situ reporter) PMID:32814896
- ceh-30 (Homeobox protein ceh-30): (L4 larva Ce, in situ reporter) PMID:32814896
- ceh-38 (Homeobox protein ceh-38;One cut domain family member): (L4 larva Ce, in situ reporter) PMID:32814896
- ceh-39 (Homeobox protein ceh-39): (L4 larva Ce, in situ reporter) PMID:32814896
- ceh-40 (Homeobox protein ceh-40): (Nematoda Life Stage, in situ reporter) PMID:23788625
- ceh-41 (Homeobox domain-containing protein): (L4 larva Ce, in situ reporter) PMID:32814896
- ceh-43 (Homeobox domain-containing protein;Homeobox protein ceh-43): (L4 larva Ce, in situ reporter) PMID:32814896
- ceh-44 (Homeobox protein cut-like ceh-44): (L4 larva Ce, expression assay) PMID:32814896
- ceh-48 (One cut domain family member): (L4 larva Ce, in situ reporter) PMID:32814896
- ceh-58 (Homeobox domain-containing protein): (L4 larva Ce, expression assay) PMID:32814896
- ceh-74 (Homeobox domain-containing protein): (L4 larva Ce, in situ reporter) PMID:32814896
- ceh-82 (Homeobox domain-containing protein): (L4 larva Ce, in situ reporter) PMID:32814896
- ceh-88 (Homeobox domain-containing protein): (L4 larva Ce, in situ reporter) PMID:32814896
- ceh-89 (Homeodomain-only protein): (L4 larva Ce, expression assay) PMID:32814896
- che-3 (Cytoplasmic dynein 2 heavy chain 1): (Nematoda Life Stage, in situ reporter) PMID:10790327
- che-7 (Innexin): (Nematoda Life Stage, in situ reporter) PMID:19621339
- daf-7 (Dauer larva development regulatory growth factor daf-7): (Nematoda Life Stage, RNA in situ) PMID:25303524
- dat-1 (Sodium-dependent dopamine transporter): (Nematoda Life Stage, in situ reporter) PMID:30240421; (Nematoda Life Stage, in situ reporter) PMID:15992384; 3 more
- dop-2 (Dopamine receptor 2): (Nematoda Life Stage, in situ reporter) PMID:12887685
- dyf-11 (TRAF3-interacting protein 1): (Nematoda Life Stage, in situ reporter) PMID:18245347
- efhc-1 (DM10 domain-containing protein): (Nematoda Life Stage, expression assay) PMID:30810526; (Nematoda Life Stage, in situ reporter) PMID:30810526
- egl-36 (Potassium voltage-gated channel protein egl-36): (Nematoda Life Stage, in situ reporter) PMID:9247271
- egl-43 (Zinc finger protein egl-43): (Nematoda Life Stage, immunohistochemistry) PMID:10049362
- exc-7 (RRM domain-containing protein): (newly molted young adult hermaphrodite Ce, expression assay) PMID:32550450
- exp-1 (Gamma-aminobutyric acid receptor exp-1): (Nematoda Life Stage, in situ reporter) PMID:14555952
- frpr-7 (G-protein coupled receptors family 1 profile domain-containing protein): (Nematoda Life Stage, in situ reporter) PMID:30392795
- gpa-14 (Guanine nucleotide-binding protein alpha-14 subunit): (Nematoda Life Stage, in situ reporter) PMID:10192394
- gpa-18 (G Protein, Alpha subunit): (Nematoda Life Stage, in situ reporter) PMID:33378642
- hlh-13 (Helix-loop-helix protein 13): (all stages Ce, in situ reporter) PMID:19103192; (Nematoda Life Stage, in situ reporter) PMID:25340742
- ida-1 (Receptor-type tyrosine-protein phosphatase-like ida-1): (Nematoda Life Stage, in situ reporter) PMID:11086294
- inx-7 (Innexin;Innexin-7): (Nematoda Life Stage, in situ reporter) PMID:19621339
- lin-41 (Protein lin-41): (Nematoda Life Stage, expression assay) PMID:35622497
- mapk-15 (Mitogen-activated protein kinase 15): (Nematoda Life Stage, in situ reporter) PMID:28842414; (Nematoda Life Stage, in situ reporter) PMID:29301909; 1 more
- mir-124 (ncRNA): (Nematoda Life Stage, in situ reporter) PMID:20176573
- ncr-1 (NPC intracellular cholesterol transporter 1 homolog 1): (Nematoda Life Stage, in situ reporter) PMID:15509773
- nlg-1 (Carboxylesterase type B domain-containing protein;Neuroligin-1): (Nematoda Life Stage, in situ reporter) PMID:30559302
- npr-6 (G-protein coupled receptors family 1 profile domain-containing protein): (Nematoda Life Stage, in situ reporter) PMID:30392795
- ocr-2 (Ion transport domain-containing protein): (Nematoda Life Stage, in situ reporter) PMID:33378642
- octr-1 (G-protein coupled receptors family 1 profile domain-containing protein): (Nematoda Life Stage, in situ reporter) PMID:18057198
- osm-6 (Intraflagellar transport protein 52 C-terminal domain-containing protein): (Nematoda Life Stage, in situ reporter) PMID:9475731
- pdf-1 (Pigment dispersing factor homolog pdf-1): (Nematoda Life Stage, in situ reporter) PMID:19686386; (Nematoda Life Stage, in situ reporter) PMID:33378642
- snf-3 (Sodium- and chloride-dependent betaine transporter): (Nematoda Life Stage, in situ reporter) PMID:24212673
- srb-16 (Serpentine receptor class beta-16): (Nematoda Life Stage, expression assay) PMID:28662030
- sri-18 (Serpentine Receptor, class T): (Nematoda Life Stage, in situ reporter) PMID:29293491
- sulp-2 (STAS domain-containing protein): (Nematoda Life Stage, in situ reporter) PMID:15814591
- tba-9 (Tubulin alpha chain): (Nematoda Life Stage, in situ reporter) PMID:20421600
- trp-4 (Ion transport domain-containing protein): (Nematoda Life Stage, in situ reporter) PMID:33378642
- tsp-17 (Tetraspanin-17): (Nematoda Life Stage, in situ reporter) PMID:25474638
- tyra-3 (G-protein coupled receptors family 1 profile domain-containing protein): (Nematoda Life Stage, in situ reporter) PMID:18057198
- unc-103 (Cyclic nucleotide-binding domain-containing protein;Potassium voltage-gated channel unc-103): (Nematoda Life Stage, in situ reporter) PMID:12684455
- unc-62 (Homeobox protein unc-62): (L4 larva Ce, in situ reporter) PMID:32814896
- unc-9 (Innexin;Innexin unc-9): (Nematoda Life Stage, in situ reporter) PMID:19621339
- zfh-2 (Zinc Finger and Homeobox;Zinc finger homeobox protein 4;Zinc finger protein): (L4 larva Ce, expression assay) PMID:32814896

Identifier: WBbt:0004009
Parent terms: is a ADE; is a head neuron; is a embryonic cell
